Organism: Xenopus laevis
Source: Alliance of Genome Resources disease annotations
Evidence codes: IEA electronic annotation

Associated genes (1):
- ctsa.L (cathepsin A L homeolog): implicated via orthology, IEA based on CTSA (Hsa)

Disease: galactosialidosis
A lysosomal storage disease that is characterized by combined deficiency of beta-galactosidase and neuraminidase that has material basis in homozygous or compound heterozygous mutation in the CTSA gene on chromosome 20q13.
Identifier: DOID:0080540
Synonyms: cathepsin A deficiency; COMBINED DEFICIENCY OF SIALIDASE AND BETA GALACTOSIDASE; deficiency of cathepsin A; Goldberg syndrome; GSL; Lysosomal Protective Protein Deficiency
Parent terms: is a lysosomal storage disease
